PMC3470785-NIHMS377161-supplement-3.pdf-463-GLIS3 GLIS3
Homo sapiens, Enrichr library Rummagene transcription factors

Study: PMC3470785
Set type: gene sets mined from supplementary tables of open-access papers
Resource: https://rummagene.com/

Genes (42):
- KATNBL1 (katanin regulatory subunit B1 like 1)
- UPRT (uracil phosphoribosyltransferase homolog)
- FUT2 (fucosyltransferase 2 (H blood group))
- ZNF735 (zinc finger protein 735)
- HIC1 (HIC ZBTB transcriptional repressor 1)
- CD14 (CD14 molecule)
- SFMBT1 (Scm like with four mbt domains 1)
- DPPA2 (developmental pluripotency associated 2)
- TMEM147 (transmembrane protein 147)
- VEZF1 (vascular endothelial zinc finger 1)
- TIMD4 (T cell immunoglobulin and mucin domain containing 4)
- IGFBP5 (insulin like growth factor binding protein 5)
- ZNF722 (zinc finger protein 722)
- CXCL14 (C-X-C motif chemokine ligand 14)
- SYT3 (synaptotagmin 3)
- TSACC (TSSK6 activating cochaperone)
- ATP5IF1 (ATP synthase inhibitory factor subunit 1)
- ZNF486 (zinc finger protein 486)
- SMPX (small muscle protein X-linked)
- CNGA1 (cyclic nucleotide gated channel subunit alpha 1)
- HOXD1 (homeobox D1)
- RUNX1T1 (RUNX1 partner transcriptional co-repressor 1)
- ZNF679 (zinc finger protein 679)
- MRPL37 (mitochondrial ribosomal protein L37)
- ZNF506 (zinc finger protein 506)
- PRRG4 (proline rich and Gla domain 4)
- SOCS2 (suppressor of cytokine signaling 2)
- TREML2 (triggering receptor expressed on myeloid cells like 2)
- CATSPERG (catsper channel auxiliary subunit gamma)
- POU2F1 (POU class 2 homeobox 1)
- F2RL3 (F2R like thrombin or trypsin receptor 3)
- ARL2 (ARF like GTPase 2)
- FAM216A (family with sequence similarity 216 member A)
- MKLN1 (muskelin 1)
- SERF2 (small EDRK-rich factor 2)
- SLC28A3 (solute carrier family 28 member 3)
- FUT2BP (fucosyltransferase 2B, pseudogene)
- KPNA4 (karyopherin subunit alpha 4)
- EPHA1 (EPH receptor A1)
- RPL23A (ribosomal protein L23a)
- AVPR1B (arginine vasopressin receptor 1B)
- TOPORS (TOP1 binding arginine/serine rich protein, E3 ubiquitin ligase)
